Organism: Homo sapiens
Source: Probes & Drugs

Targets (7):
- ALDH1A1 (aldehyde dehydrogenase 1 family member A1): biochemical pActivity 4.4
- AMPC: biochemical pActivity 4.25
- F2 (coagulation factor II, thrombin): biochemical pActivity 4.81
- KMT2A (lysine methyltransferase 2A): biochemical pActivity 4.7
- MAPT (microtubule associated protein tau): biochemical pActivity 4.6
- MEN1 (menin 1): biochemical pActivity 4.7
- PSMD14 (proteasome 26S subunit, non-ATPase 14): biochemical pActivity 4.77

Compound: WAY-619359
